# PMC3577886-pone.0056587.s004.xlsx-2h Up And Down FC 1 5-Unnamed 4

Organism: Homo sapiens
Source: Enrichr library Rummagene signatures
Set type: gene sets mined from supplementary tables of open-access papers
Resource: https://rummagene.com/

Labelled up (468):
AADAC, ABCG1, ABTB2, ADGRF5, ADM, AHR, ALX1, AMPD3, ANGPTL4, ANKMY2, ANKRD11, AREG, ARHGEF2, ARID4B, ARID5B, ARL14, ARL4D, ARL5B, ARRDC2, ARRDC3, ASS1, ATF3, B3GNT5, BAMBI, BAZ1A,
BBC3, BCL11B, BCL2A1, BCL2L11, BCL3, BCL6, BCOR, BDKRB1, BDKRB2, BDNF, BHLHE40, BIRC2, BIRC3, BLOC1S2, BMF, BMP4, BPGM, BTG2, BTG3, C1D, C1QTNF1, CA8, CAMK1G, CASZ1, CCDC112,
CCDC198, CCL2, CCL20, CCL5, CCN1, CCN2, CCNF, CCNL1, CD40, CD69, CD83, CDC42EP2, CDC42EP3, CDC42EP4, CDKN1A, CDKN1B, CEBPB, CEBPD, CGAS, CHST15, CHST3, CITED2, CLCF1, CLDN4, CLIP2,
CNKSR3, CSF1, CSF2, CSGALNACT2, CSRNP1, CXCL1, CXCL10, CXCL2, CXCL3, CXCL5, CXCL6, CXCR4, CXCR5, CXXC5, CYLD, DAB2IP, DACT2, DCP1B, DDIT3, DDIT4, DENND3, DENND4A, DENND5A, DKK1, DLX2,
DNAJB4, DNAJC27, DOT1L, DPF1, DRAM1, DUSP1, DUSP10, DUSP16, DUSP4, DUSP5, EBI3, EEIG1, EFNA1, EGR3, EHD1, ELF4, ELK3, ELL2, ELOVL7, EPHA2, EREG, ETS1, ETS2, F3, FAM217B,
FAM43A, FBXO48, FGF18, FGF5, FIGN, FLRT3, FOSB, FOSL2, FRMD4B, FRMD6, FSTL3, FURIN, FZD5, G0S2, GABARAPL1, GABARAPL3, GABRE, GADD45B, GATA6, GBP1, GBP2, GBP3, GCH1, GCNT4, GEM,
GFPT2, GPR157, GPR84, GRAMD2B, GRB7, H1-3, HBEGF, HCAR2, HCAR3, HELB, HES1, HEY1, HEY2, HHEX, HILPDA, HINT3, HIVEP1, HIVEP2, HJURP, HNF1B, HOXA1, HOXB6, HOXD10, HOXD11, HRH1,
HTR2B, ICAM1, ICAM4, ICOSLG, ID1, ID2, ID3, IER2, IER3, IFIH1, IFNGR1, IFNGR2, IGSF9B, IL11, IL1A, IL1B, IL23A, IL6, INHBA, IRAK2, IRF1, IRF2BPL, IRS1, ITGA5, ITGB8,
ITPKC, ITPRIP, ITPRIPL2, JADE1, JMJD1C, JUN, JUNB, KBTBD7, KCTD11, KCTD6, KDM6B, KDM7A, KLF4, KLF5, KLF6, KLF7, KLHL21, KLHL26, LACC1, LAMB3, LBH, LFNG, LHX8, LIN28B, LONRF3,
LOX, LRIG3, LRP12, LRRC8C, LRRFIP1, LURAP1L, MAFF, MAMLD1, MAP2K3, MAP3K2, MAP3K8, MARCHF3, MEX3B, MIDN, MREG, MRGPRX2, MRGPRX3, MSC, MXD1, NAB2, NABP1, NCK1, NCOA7, NFKB1, NFKB2,
NFKBIA, NFKBID, NFKBIE, NFKBIZ, NINJ1, NIPAL4, NKX3-1, NOCT, NOG, NOL4L, NOTCH1, NR4A1, NR4A2, NRARP, NUAK1, NUAK2, NXPH4, OLFM2, OLR1, OSR1, OSR2, OTULINL, OTX1, P2RY2, PAX6,
PDE4B, PDGFB, PDIK1L, PDK4, PDP1, PDP2, PEX12, PGM2L1, PHLDA1, PIGF, PIM1, PLAT, PLAUR, PLEKHG3, PLK2, PLLP, PLPP3, PMAIP1, PNRC1, POLG2, PON1, PPP1R15A, PPP1R15B, PPP1R18, PPP1R3B,
PPP1R3C, PPP4R4, PPTC7, PRDM1, PRICKLE2, PRKCD, PRRG4, PTCH1, PTGER4, PTGS2, PTHLH, PTX3, PVR, RAB9A, RAPH1, RARA, RARRES1, RASA2, RASGRP1, RASL11B, RASSF5, RASSF9, REL, RELB, RELT,
RESF1, RFFL, RGS2, RGS3, RHCG, RHOB, RHOF, RHOU, RIBC2, RIPK2, RND1, RNF19B, RRAD, RYBP, SACK1G, SAMD4A, SDC4, SELE, SELENOM, SEMA7A, SERPINA3, SERPINB8, SERPINB9, SERPINE1, SERTAD1,
SERTAD3, SERTAD4, SGK1, SH2B3, SIK1, SIX1, SIX5, SKI, SKIL, SLC12A7, SLC25A30, SLC25A37, SLC2A14, SLC2A3, SLC2A6, SLC30A1, SLC40A1, SLC52A3, SLCO5A1, SLF1, SLITRK6, SMAD6, SMAD7, SMURF2, SNAI1,
SOCS1, SOD2, SOX2, SOX9, SPHK1, SPRY1, SPRY2, SPRY4, SPSB1, ST3GAL1, STARD13, STAT5A, STC2, STX11, STYK1, SUCNR1, TANK, TAP1, TAS2R19, TAS2R20, TAS2R30, TAS2R31, TAS2R33, TAS2R36, TAS2R43,
TAS2R45, TAS2R46, TAS2R50, TBC1D10A, TCIM, TENT5A, TET1, TFAP2A, TFAP2C, TFAP4, TFF1, THEMIS2, THSD1, TIFA, TLE3, TMC7, TMCC1, TMEM52B, TMEM88, TNF, TNFAIP2, TNFAIP3, TNFAIP6, TNFAIP8, TNFRSF10A,
TNFRSF10B, TNFRSF10C, TNFRSF10D, TNFRSF9, TNIP1, TOB1, TRAF1, TRIM31, TRIM59, TRIM8, TRIP10, TSC22D3, TSHZ3, TSPAN12, TUFT1, USP2, USP43, VASN, VCAM1, VDR, VEGFA, WDCP, WDR91, WTAP, XBP1,
YPEL2, ZBTB10, ZBTB39, ZC3H12A, ZC3H12C, ZFP14, ZFP30, ZFP36, ZFP36L1, ZFP36L2, ZFX, ZNF281, ZNF367, ZNF420, ZNF566, ZNF592, ZNF641, ZNF821

Study: PMC3577886
